DG(24:0/0:0/22:2n6)
Homo sapiens, Harmonizome dataset HMDB Metabolites of Enzymes

Link: http://www.hmdb.ca/metabolites/HMDB56125
Set type: metabolite
Association: protein-metabolite associations by manual literature curation
Measurement: association by literature curation

Genes (108):
- RAPGEF2 (Rap guanine nucleotide exchange factor 2)
- PRKCI (protein kinase C iota)
- LIPE (lipase E, hormone sensitive type)
- DGAT2L6 (diacylglycerol O-acyltransferase 2 like 6)
- PLPP2 (phospholipid phosphatase 2)
- DGAT2 (diacylglycerol O-acyltransferase 2)
- ARHGAP45 (Rho GTPase activating protein 45)
- PLCZ1 (phospholipase C zeta 1)
- DGKQ (diacylglycerol kinase theta)
- RASGRP4 (RAS guanyl releasing protein 4)
- PRKD1 (protein kinase D1)
- GAL3ST1 (galactose-3-O-sulfotransferase 1)
- CDS1 (CDP-diacylglycerol synthase 1)
- LIPC (lipase C, hepatic type)
- PLEKHM1 (pleckstrin homology and RUN domain containing M1)
- DGKE (diacylglycerol kinase epsilon)
- PRKD2 (protein kinase D2)
- CDC42BPG (CDC42 binding protein kinase gamma)
- PLCE1 (phospholipase C epsilon 1)
- SGMS2 (sphingomyelin synthase 2)
- PLPP3 (phospholipid phosphatase 3)
- PLCD4 (phospholipase C delta 4)
- PNLIPRP3 (pancreatic lipase related protein 3)
- DGKI (diacylglycerol kinase iota)
- AGK (acylglycerol kinase)
- RASSF1 (Ras association domain family member 1)
- ARHGEF28 (Rho guanine nucleotide exchange factor 28)
- AWAT1 (acyl-CoA wax alcohol acyltransferase 1)
- DAGLB (diacylglycerol lipase beta)
- DGAT1 (diacylglycerol O-acyltransferase 1)
- PLCG2 (phospholipase C gamma 2)
- PNLIPRP1 (pancreatic lipase related protein 1)
- ROCK1 (Rho associated coiled-coil containing protein kinase 1)
- CDC42BPA (CDC42 binding protein kinase alpha)
- RASGRP2 (RAS guanyl releasing protein 2)
- ARAF (A-Raf proto-oncogene, serine/threonine kinase)
- PLCH2 (phospholipase C eta 2)
- ARHGAP29 (Rho GTPase activating protein 29)
- PLCG1 (phospholipase C gamma 1)
- PRKCE (protein kinase C epsilon)
- STAC3 (SH3 and cysteine rich domain 3)
- PRKCA (protein kinase C alpha)
- MYO9B (myosin IXB)
- DGKD (diacylglycerol kinase delta)
- PNPLA2 (patatin like domain 2, triacylglycerol lipase)
- DEF8 (differentially expressed in FDCP 8 homolog)
- GMIP (GEM interacting protein)
- PNPLA4 (patatin like domain 4, phospholipase and triacylglycerol lipase)
- MOGAT2 (monoacylglycerol O-acyltransferase 2)
- PITPNM1 (phosphatidylinositol transfer protein membrane associated 1)
- AWAT2 (acyl-CoA wax alcohol acyltransferase 2)
- ARHGEF2 (Rho/Rac guanine nucleotide exchange factor 2)
- PLCD3 (phospholipase C delta 3)
- KSR2 (kinase suppressor of ras 2)
- PRKCH (protein kinase C eta)
- MOGAT3 (monoacylglycerol O-acyltransferase 3)
- PNLIP (pancreatic lipase)
- DGKH (diacylglycerol kinase eta)
- RASGRP1 (RAS guanyl releasing protein 1)
- PRKCZ (protein kinase C zeta)
- DGKA (diacylglycerol kinase alpha)
- MOGAT1 (monoacylglycerol O-acyltransferase 1)
- BRAF (B-Raf proto-oncogene, serine/threonine kinase)
- LIPF (lipase F, gastric type)
- TRPC6 (transient receptor potential cation channel subfamily C member 6)
- PRKD3 (protein kinase D3)
- UNC13A (unc-13 homolog A)
- CDIPT (CDP-diacylglycerol--inositol 3-phosphatidyltransferase)
- DGKG (diacylglycerol kinase gamma)
- PCYT1A (phosphate cytidylyltransferase 1A, choline)
- TRPC7 (transient receptor potential cation channel subfamily C member 7)
- UNC13B (unc-13 homolog B)
- PLCH1 (phospholipase C eta 1)
- PLCB1 (phospholipase C beta 1)
- RAF1 (Raf-1 proto-oncogene, serine/threonine kinase)
- PRKCQ (protein kinase C theta)
- PLCD1 (phospholipase C delta 1)
- SLC27A1 (solute carrier family 27 member 1)
- PRKCG (protein kinase C gamma)
- PLEKHM3 (pleckstrin homology domain containing M3)
- VAV3 (vav guanine nucleotide exchange factor 3)
- CHPT1 (choline phosphotransferase 1)
- DGKB (diacylglycerol kinase beta)
- TRPC3 (transient receptor potential cation channel subfamily C member 3)
- LIPG (lipase G, endothelial type)
- LPL (lipoprotein lipase)
- CIT (citron rho-interacting serine/threonine kinase)
- UNC13C (unc-13 homolog C)
- PGS1 (phosphatidylglycerophosphate synthase 1)
- PLCB2 (phospholipase C beta 2)
- PNLIPRP2 (pancreatic lipase related protein 2 (gene/pseudogene))
- DGKK (diacylglycerol kinase kappa)
- TNS2 (tensin 2)
- DAGLA (diacylglycerol lipase alpha)
- PLCB3 (phospholipase C beta 3)
- PRKCD (protein kinase C delta)
- PNPLA3 (patatin like domain 3, 1-acylglycerol-3-phosphate O-acyltransferase)
- PLCB4 (phospholipase C beta 4)
- ROCK2 (Rho associated coiled-coil containing protein kinase 2)
- SGMS1 (sphingomyelin synthase 1)
- AKAP13 (A-kinase anchoring protein 13)
- CEL (carboxyl ester lipase)
- CDC42BPB (CDC42 binding protein kinase beta)
- KSR1 (kinase suppressor of ras 1)
- PLPP1 (phospholipid phosphatase 1)
- CDS2 (CDP-diacylglycerol synthase 2)
- PRKCB (protein kinase C beta)
- VAV2 (vav guanine nucleotide exchange factor 2)
